# very long-chain fatty acid biosynthetic process

Organism: Homo sapiens
Source: Harmonizome dataset GO Biological Process Annotations
Set type: biological process
Association: gene-biological process associations from curated gene annotations
Measurement: association by literature curation

The chemical reactions and pathways resulting in the formation of a fatty acid which has a chain length greater than C22. (Gene Ontology, GO_0042761)

Genes (10):
- TECR (trans-2,3-enoyl-CoA reductase)
- ELOVL5 (ELOVL fatty acid elongase 5)
- ELOVL3 (ELOVL fatty acid elongase 3)
- ELOVL7 (ELOVL fatty acid elongase 7)
- ELOVL2 (ELOVL fatty acid elongase 2)
- HACD4 (3-hydroxyacyl-CoA dehydratase 4)
- ELOVL1 (ELOVL fatty acid elongase 1)
- ELOVL4 (ELOVL fatty acid elongase 4)
- HACD2 (3-hydroxyacyl-CoA dehydratase 2)
- HACD3 (3-hydroxyacyl-CoA dehydratase 3)

Link: http://amigo.geneontology.org/amigo/term/GO:0042761
